Organism: Arabidopsis thaliana
Source: UniBind robust binding sites (part 1 of 2)
Method: ChIP-seq peaks with a well-placed motif match, within 1000 bases of a transcription start site

Genes with a site, most supported first (3714):
LHY, AT1G01240, ETC1, TBL25, AT1G01490, ASG4, AT1G01540, BPS1, PIP1C, AT1G01630, AT1G02030, SPL8, HFR1, AT1G02670, AT1G02813, AT1G02816, AT1G03040, AT1G03050, SPI, NET3A, PSB27, AT1G03620, POR C, PSAT1, BARD1,
ABCC5, AXR3, RPS15, KAB1, AT1G04770, TUA4, MAPKKK18, AT1G05120, AT1G05350, KMS2, NTMC2T2.1, CALS1, UGT74E2, AT1G05870, GAUT6, MAPKKK13, HAI2, AT1G07590, MT1A, ECA4, AT1G07870, AXS2, BIP3, RBOHB, CRT1b,
RAS1, AT1G10090, SK18, ERD9, AT1G10590, AMSH2, SEX1, FD1, GLX1, ACR8, PEPKR1, AT1G04963, AT1G12600, RPF1, AT1G12800, AT1G12990, CYP71B2, AT1G05007, AT1G13640, AFP2, SBH2, UTR3, AT1G14430, THH1, XTH28,
MBD10, GLYI4, AT1G05193, AT1G15730, AT1G15740, AT1G16515, AT1G16520, AT1G05283, SPS2, UBP15, CAT8, JAZ5, HAB2, EBS5, AT1G18460, MYB51, AT1G18610, AT1G18740, AT1G18820, AT1G18830, AT1G18900, AT1G19000, AT1G19110, AT1G05473, JAZ1,
AT1G19210, BES1, AT1G19400, AT1G19490, AT1G19530, AT1G19650, AT1G19660, AT1G19720, AT1G19860, iqd32, AT1G05527, AT1G20070, AT1G20100, AT1G20110, ERD10, AT1G20460, AT1G20890, MIR5999, AT1G05633, IGMT4, SKP2A, AT1G21590, AT1G21670, AT1G21790, DREB26,
AT1G21950, TGA3, AT1G22403, AT1G22600, MYB3, SUC2, GI, AT1G22930, GGT1, AT1G23440, AT1G23710, AOR, AT1G23750, RSZ21, AT1G24160, SEP3, AT1G25277, AT1G25510, AT1G25520, VTI1B, AT1G26930, KDR, NTF2A, HK3, AT1G27330,
AT1G27350, ATCSA-1, AT1G27930, AT1G28395, AT1G29060, AT1G29310, COR314-TM2, AT1G29670, PDH-E1 BETA, AT1G30130, AT1G30320, ERD4, AT1G30630, AT1G30640, AT1G30690, AK-HSDH I, BRX, AT1G06473, AT1G06483, PRK, AT1G06527, ATS1, HSFA1D, MYC2, NAC13,
GTL1, AT1G34630, AT1G35780, BZIP60, AT1G43600, AT1G07237, AT1G44080, CYCA1;1, CH1, AT1G46554, AT1G47130, AT1G07323, AT1G07463, AT1G48830, AT1G48840, NUC-L1, AT1G48953, AT1G48960, AT1G49032, AT1G49500, AT1G49830, AT1G49832, AT1G07603, AT1G50000, TUA2,
AT1G50290, AT1G51130, AT1G07733, AT1G07737, AT1G51400, AT1G51402, AT1G07773, AT1G52155, AT1G52343, AT1G52347, AT1G52855, AT1G07843, NAC019, AT1G52905, SPA4, AT1G07873, AT1G53400, PME1, AT1G54500, AT1G55152, AT1G55160, AT1G55265, AT1G55340, TBP2, AT1G55525,
AT1G55530, AT1G55550, AT1G55690, AT1G56165, NF-YC2, AT1G56220, SVB, GolS2, AT1G56660, BCA6, RLP9, ZW9, RXW8, PUB19, ARPC3, FED A, AT1G61780, AT1G61790, AT1G62370, BETA-VPE, NG1, AT1G08573, CuAO1, AT1G64050, AT1G64065,
AT1G64385, AT1G64460, Hrd1B, BGLU22, CML23, MIR163, LIG6, AT1G67310, AT1G67360, AT1G67365, AT1G67590, AT1G67785, AT1G67792, POD1, ATTPS6, BBX27, AT1G68440, AT1G68670, MGP3, AT1G69000, BIM2, AFP1, PDCB4, ZFHD1, SBH1,
AT1G70209, CYCD1;1, TBL27, AT1G70280, AT1G09177, AT1G70420, AT1G70480, ARFA1D, AT1G70590, GH9B1, PGM2, AT1G71080, AT1G71090, GDPD4, AT1G71520, CK1, AT1G71710, SUC1, ABCG25, AT1G09307, JAZ6, AT1G09337, HAB1, AT1G72820, NF-YA3,
AT1G73390, AT1G73480, AT1G09393, AT1G09397, MIR159a, AT1G73920, AT1G74450, GASA6, AT1G74840, TIFY10B, AT1G75060, AT1G75070, BZR1, AT1G09537, AT1G75170, BBD1, UBC16, AT1G75530, AT1G75730, AT1G75770, ERD14, AT1G76440, AT1G76450, AT1G76600, SKP2B,
AT1G77250, AT1G77280, AT1G09733, NAC032, PDIL1-2, AT1G77640, AT1G77680, AT1G77682, AT1G77780, AT1G77800, AT1G09773, AT1G78040, AT1G78070, RAP2.4, AT1G78172, AT1G78210, AT1G78250, GGH2, TBL42, AT1G78995, PSBR, AT1G79150, AT1G79520, AT1G79529, GAPCP-1,
AT1G79630, NHO1, AT1G09987, AT1G80850, HB17, PAHX, EMB975, AT2G04125, AT2G02160, PLPB, AT2G02720, UTR1, WRKY3, AT2G03700, AT2G03810, PI4K GAMMA 7, LACS8, AT2G05075, AGL44, PIP, AGP9, COR413-PM1, ROC3, RHA3A, HMGB4,
cPT1, ERD7, AT2G17845, CSP3, AT2G07015, AT2G17970, AT2G17972, HIS1-3, MPK7, PPa2, AT2G18240, HB24, TPS11, TET2, AT2G19796, AT2G20560, AT2G20562, PSB29, MCM10, SYTA, AT2G21130, AT2G21300, AT2G21520, AT2G21570, AT2G21720,
AT2G21780, MIPS2, AT2G22241, AGP2, AT2G07585, AT2G07595, AT2G22482, AT2G22790, AT2G22820, AT2G22821, AT2G07850, SCPL11, AT2G23118, ICK1, AT2G23690, AT2G23790, CNGC6, AT2G23985, ASG1, HHP3, AT2G08025, AT2G24360, AUR2, AT2G25890, ATCTH,
AT2G25964, PEX10, AT2G26355, AT2G26690, AT2G26692, AGO4, OTLD1, AT2G27830, AT2G27950, TUB7, ENOC, PHT4;1, AT2G30100, EMB3147, NET4B, AT2G08395, GSTF10, VAR2, AT2G31130, ERF15, AT2G31580, AT2G31585, CYS2, AT2G31981, AT2G32020,
AT2G32415, AT2G33180, AT2G33685, AT2G33690, PP2CG1, NF-YA4, AT2G35250, AT2G35260, AT2G08735, AT2G08750, AT2G35680, ACX5, SAMTL, AT2G36026, AT2G36030, ABI5, AT2G36280, SBE2.1, AT2G36580, GAMMA-TIP, NF-YB8, TTG2, AT2G37480, AS1, AT2G37650,
AT2G37750, AKR4C8, AT2G38000, AT2G38090, AT2G08960, DREB19, AT2G38350, AT2G08965, WRKY33, AT2G38610, AT2G38740, HTA8, AT2G38820, MTP11, RPL23AA, P5CS1, AT2G39950, AT2G40120, KT2, AT2G40860, CYSA, MYBC1, CAMBP25, AT2G41200, AT2G09250,
AT2G41312, WIH2, ERD15, AT2G41870, TTL3, AT2G09380, PIF4, PAO2, AT2G43120, AT2G43240, AT2G43320, INT1, AT2G09445, AT2G09450, BGLU28, PEN2, AT2G09585, AT2G09590, AT2G44920, AT2G44970, AT2G45300, DHDPS2, FLA8, GRF9, TCP9,
DTA2, AT2G45910, SK20, AT2G46000, BRM, AT2G46170, GBF3, AT2G46308, CRF5, AGP16, PI4K GAMMA 4, AT2G09725, AT2G46520, AT2G46550, AT2G46580, AT2G46640, AT2G09755, CRK3, PRR9, ZAT, CCA1, AT2G09765, UNE5, ABCC4, AT3G00995,
LSF1, AT3G01513, AT3G01095, TMAC2, PTF1, AT3G02315, AT3G02320, MEE31, STE1, PFA-DSP3, MCC1, HSFA1E, AT3G03150, AT3G03170, UGP1, AT3G03790, AT3G04040, SEC, AT3G04250, WRKY39, AT3G04860, CYSD1, AT3G05160, ERCC1, RLP31,
ALY2, AT3G05425, AT3G05430, PLDP2, AT3G05700, SYP43, INVH, AT3G05830, AT3G05835, ATSK12, A/N-InvC, AT3G06590, AT3G06670, AT3G06750, AT3G06868, AT3G07090, AT3G01965, AT3G07350, AIR12, AT3G07460, S6K2, PK1, MT2A, AT3G10015, AT3G10020,
AT3G10250, AT3G10330, SCPL49, AT3G10415, SPD1, NAC053, SAG20, DREB2B, PIRL9, AT3G02395, AT3G02405, AT3G11415, AT3G11590, AT3G11770, PUB24, UBP13, RBR1, AT3G12290, BUG22, AT3G12320, AT3G12470, NF-YC11, AT3G02535, AT3G12510, TRFL9,
AT3G02605, AT3G13310, AT3G13660, PRA8, MIR823, ATBRXL2, AT3G02905, AT3G14280, PAE2, NTMC2T6.2, AT3G14595, AT3G14870, ERF4, AT3G15420, AT3G15430, NAC3, NAC2, AT3G15520, MBD11, PDX1.2, DELTA-TIP, RALF23, AT3G03375, TPR2, AT3G16850,
HCF107, AT3G03455, AT3G17250, AT3G17680, CNGC19, AT3G18350, NUC-L2, AT3G18620, AT3G18950, AT3G19035, AT3G19340, MPC, AT3G19540, BUB3.1, PUM5, AT3G20300, AT3G20340, PAP18, DDL, AT3G20555, PEX22, BBX31, IQD5, POP2, AT3G22440,
AT3G22970, GATA1, GFAT, AT3G04685, MSH7, MBF1C, AT3G24518, AT3G04775, AT3G24612, AT3G24614, AT3G24615, AT3G24840, AT3G25400, GLYR1, LAG1, AT3G25700, AT3G26440, AT3G27040, AT3G27090, AT3G27680, AT3G27870, KLCR2, AT3G28690, AT3G28695, AT3G28700,
MYB30, PHS1, AFP3, AT3G05945, AT3G30165, DAYSLEEPER, AT3G06615, AT3G44100, NIT1, AT3G45310, TET3, AT3G46450, AT3G07435, AT3G46540, TRFL1, AT3G46630, PCL1, AT3G47080, AT3G47160, PLC8, AT3G07705, AT3G47295, ASN1, AT3G47341, AT3G47580,
TCP14, PYE, ALDH2B4, EDS1, KING1, AT3G48800, AT3G48810, NAC062, AT3G49540, AT3G49796, ARLA1C, AT3G49930, AT3G50380, AT3G08125, AT3G08130, AT3G50650, AT3G50690, AT3G08165, PSBO2, COR413-PM2, LPPepsilon1, AT3G51470, AT3G51750, G4, SAC8,
AT3G51890, AT3G51980, AT3G51990, AT3G08230, AT3G52105, AT3G52220, AT3G52230, MDAR1, AT3G52920, PP2-A15, AT3G53170, NodGS, AT3G53670, AT3G53830, AT3G54000, HCEF1, AT3G54360, AT3G54363, AT3G54366, AT3G54460, AT3G54680, AT3G08430, AT3G08435, AT3G55410, AT3G55430,
TPI, AT3G55570, EPC1, AT3G56050, AT3G56080, AT3G56085, AT3G56160, CAN, AT3G56320, AT3G56330, AT3G56370, AT3G56580, AT3G56880, AT3G08795, CRD1, AT3G08815, AT3G08825, ARR9, AT3G57060, AT3G57062, AGL16, AT3G08925, AT3G57540, SCE1, AT3G09025,
AT3G58640, CSY2, AT3G58760, PAO3, AT3G09185, PIL6, PRN, AT3G59470, AT3G59490, AT3G59500, AT3G59580, AT3G59660, AT3G59670, AT3G59765, AT3G60150, SHOT1, AT3G60540, AT3G60690, AT3G60780, MYB17, SYP73, SLD1, AT3G61610, AGP20, AT3G61750,
AT3G61755, AT3G61826, AT3G61829, RS31, AT3G61870, PIL2, AT3G62110, AT3G62120, LCD, AT3G62140, AT3G62260, AT3G09815, AT3G62590, ABCC14, EDL3, AT3G63070, TKL, AT3G63210, AT4G00200, ANTR2, NAD-ME2, AT4G00580, AT4G03665, AT4G00700, AT4G00810,
CPL3, ADNT1, AT4G01280, NAC069, AT4G01590, AT4G01593, AT4G01610, AT4G01670, AT4G01671, AT4G03955, WRKY47, AT4G01880, AT4G01883, NFU1, AT4G04035, AT4G01960, AT4G02005, AT4G02110, GATL6, AT4G04065, AT4G02370, UBQ14, AT4G04335, GRH1, AT4G03200,
TPC1, FIB, AT4G04690, FBS3, NDB2, UBQ11, AT4G05070, AT4G05071, MYB74, AT4G07408, AT4G07825, AT4G08230, FBW2, AT4G09035, AT4G09649, ATPD, AT4G05810, AT4G10730, AT4G10820, UGE5, AT4G10970, BTI2, MPK5, AT4G11560, AT4G11570,
GPX6, PLDGAMMA2, AT4G11845, AT4G12005, TPPF, scpl20, AT4G12990, AT4G06010, AT4G06015, AT4G13245, NYC1, AT4G14260, AT4G14270, AT4G14310, AT4G14315, AT4G14420, AT4G14490, AT4G14500, AT4G14730, AT4G14900, TUA6, MAPR4, FAR1, AT4G15120, AT4G15140,
CLA1, AT4G06335, AT4G16146, AT4G16150, AT4G16380, AT4G16442, AT4G16500, AT4G16510, AT4G16545, AT4G16650, AT4G16660, ACX1, AT4G17280, NS1, G2484-1, AT4G17720, SYP23, AT4G17765, SSP4b, AT4G18150, AT4G18520, AT4G18530, CIPK12, BEH3, AT4G19220,
CYP707A1, MIR168a, AT4G19550, CYCT1;2, AK-HSDH II, AT4G20880, AT4G21170, ATERDJ2B, FBS2, AT4G21515, AT4G21570, AT4G21930, ISU1, TPPG, AT4G22960, AT4G23050, AT4G23620, BTI1, CRF2, UGE2, AT4G24100, AT4G07250, WRKY7, AT4G24480, FC2,
ECIP1, TPD1, AT4G25260, AT4G07385, CBF2, AT4G07395, DREB1A, CBF1, SLK1, AT4G25620, AT4G25670, AT4G25680, AT4G25690, PIRL8, RPS2, WIP1, SHV3, MAP65-2, AT4G26770, AT4G26910, AT4G07805, RD26, AT4G27415, AT4G27657, AT4G27840,
AT4G27845, MTM1, CRF4, AT4G28030, UMAMIT33, AT4G28240, AT4G28290, PSB28, AT4G28703, YUC8, AT4G29000, SNF7.1, DER1, AT4G30060, VEL1, AT4G30240, AT4G30500, AT4G30620, AT4G30630, HHP2, AT4G08385, SIP3, AT4G30970, MIR156b, AT4G30975,
AT4G31130, AT4G31310, AT4G31340, WIN2, AT4G32105, CESA1, AT4G32480, AT4G32750, AT4G32760, AT4G32920, AT4G33080, KUP5, AT4G33540, AT4G33905, ABF3, CAD5, ALDH3I1, AT4G34270, AT4G34280, AT4G08965, AT4G34320, GBF6, ROC5, HCF244, PIRL4,
STY17, AT4G35850, AT4G35940, SFH12, AT4G09375, GBF1, BEH2, AT4G36820, AT4G36945, AT4G36960, AT4G36980, MYB73, BRU6, KAI2, AT4G37480, AT4G38060, AT4G38700, AT4G38905, RD19, APL3, PLAT1, MIPS1, MIR5658, AT4G39838, AT4G39925,
AT4G39930, AKN2, AT4G09985, AT4G39985, RABA4B, AT4G40011, AT5G01075, AT5G01200, AT5G01260, CPL2, AT5G01420, AIRP2, FER1, AT5G01610, CIPK15, SR1, AT5G01850, SIS, OHP, AT5G02240, ABCI20, AT5G02280, AT5G02350, PRR7, AT5G02815,
RHL2, UPL4, AT5G02940, AT5G02950, IMPA-9, LPPgamma, AT5G03140, P58IPK, AT5G03204, DIP2, UBQ3, AT5G03250, AT5G03285, IDH-V, ATMDAR2, CPSRP54, AT5G04250, AT5G04460, SIR, AT5G00985, AT5G05400, DREB2A, AT5G05480, SYN1, UGT76C1,
ABCG22, UBP12, AT5G06970, AT5G06980, RBL3, AT5G01385, ML4, DGK1, AT5G01475, AT5G08139, AT5G08670, AT5G08680, ATAF2, EICBP.B, U2.5, MTHSC70-2, AT5G09620, AT5G10070, AT5G10080, AT5G01655, AT5G01825, AT5G10740, AT5G10745, AT5G10750, CIPK5,
MIR156d, AT5G10946, KNAT4, AT5G11090, AT5G11560, AT5G11565, AT5G11650, AT5G11700, AT5G11710, NF-YA1, AT5G13100, AT5G02075, AT5G13760, TBP1, AT5G14370, CA2, AT5G02355, AT5G02375, AT5G02395, AT5G15340, EDL1, AT5G15570, SP1L4, RGP2, AT5G15950,
GRF5, AT5G16060, AT5G16120, CAC1, TIC40, AT5G16990, AT5G17165, AT5G17460, AT5G17760, AT5G18470, BMY3, AGP25, SPL7, AT5G20100, AT5G20190, Phox3, AT5G20700, AT5G20885, AT5G20890, JAZ12, AT5G21100, YLMG2, PAA2, RHF2A, AT5G03465,
AT5G22608, AT5G22730, AT5G22820, MGT10, AT5G24130, MEB2, SS1, AT5G03755, TIP, AT5G24710, AT5G24735, COL4, AT5G25100, AT5G04015, AT5G25510, AT5G25520, AT5G25990, AT5G25995, ALY1, HTA7, AT5G27920, AT5G28262, PHL1, AT5G35460, RVE2,
AT5G05455, AT5G37490, GRF3, CDF2, AT5G40340, EMB3012, AT5G41050, AT5G41060, GDPD2, AT5G41460, BTI3, AT5G41780, AT5G42050, AT5G42290, AT5G42440, CYP71A16, AT5G42740, TRX3, RD21B, TZP, PnsB5, ARD4, AT5G44060, AT5G44063, ABCI21,
GALS2, MIR168b, AT5G45740, AT5G45745, RABA1c, SSP4, HB-7, AT5G46910, LON2, LIL3:2, BI1, AT5G47180, AT5G07005, AT5G47380, AT5G47400, AT5G47420, RABA5a, AT5G07015, NF-YB2, AT5G48200, AT5G48540, AT5G48610, AT5G48655, PRMT4A, AT5G49140,
GEX2, AT5G49152, AT5G49440, AT5G49540, BLOS2, AT5G50860, CLPC1, SWI1, AT5G51340, ATTPPA, PBS2, CBF4, AT5G07855, BAG1, I-2, GB1, SCL8, AT5G52550, USP, BETA-OHASE 2, AT5G52580, SPDS3, CRF3, AT5G07995, ACBP1,
AT5G53570, AT5G08175, AT5G54300, BBX29, AT5G54940, AT5G54950, AT5G55400, NHX3, AT5G55640, ARP8, AT5G56190, AT5G56240, WRKY2, ABI2, AT5G57100, AIL5, AT5G57610, AT5G57885, AT5G57887, SKIP1, AT5G58330, AT5G58340, PSY1, AT5G58660, ROC7,
TRP1, AT5G59480, RDUF2, BOA, RHL41, AT5G08935, AT5G59840, AT5G59960, RIP5, TET4, ALP, AT5G60430, MYB34, AT5G61520, AT5G61530, AT5G61820, AT5G61830, SLK2, BAG2, AT5G62130, MIR399c, GT18, AT5G09050, AT5G62610, AT5G62620,
AT5G09085, HA11, AT5G62710, AT5G63375, AT5G63380, AT5G63640, SNRK2.5, PDF2.5, AT5G63700, NAC102, RGLG3, SAL1, AT5G64170, AT5G64180, AOX2, AT5G64220, EXL2, AT5G64395, AT5G64400, AT5G64430, AT5G64550, ABCF5, AT5G64850, AT5G64870, AT5G64880,
CPR5, ATH13, AT5G65100, SDH2-3, GCL1, AT5G65290, AGP7, AT5G65470, AT5G09455, AT5G09565, AT5G66052, AT5G66053, ARO2, MAN7, AT5G66567, AT5G66568, PSBO1, AT5G09645, DAR6, AT5G09665, AT5G09695, IDD1, ABA1, HEC1, AT5G09845,
AT5G67220, IRX14-L, AT5G09855, MYBR1, CGLD27, AT5G67460, MIR165a, AT1G01305, LEA14, ACS2, SPPL4, AT1G01670, ATAF1, AT1G04043, AT1G01830, AT1G01840, AT1G01990, GAE2, AT1G02590, AT1G02600, AT1G02700, AT1G02770, CEL2, NLA, TPK1,
AT1G03030, MCCA, RAB28, AT1G03220, AT1G03290, AT1G03370, AT1G03440, AT1G03520, AT1G03700, AT1G03982, AT1G03990, AT1G04150, XIB, KCS2, AT1G04320, AT1G04500, AT1G04560, AT1G04830, SPS3F, AT1G04985, AT1G04373, AT1G05280, ZIP5, AT1G05340, AT1G05440,
AT1G06000, AT1G06010, SKIP16, AT1G06120, AT1G04447, AT1G06170, AT1G06200, AT1G06210, AT1G06360, AT1G04453, ARA-2, TPS7, PDS1, AT1G04507, AT1G04513, bZIP52, AT1G07080, AT1G07135, AT1G07175, NDA1, AT1G07210, AT1G04573, AT1G07470, AT1G07480, AT1G07500,
ftsh10, AT1G04593, TRFL2, AT1G04607, PLL5, DSI-1VOC, AT1G07660, AT1G07750, AT1G07760, AT1G07930, NF-YC10, AT1G07985, AT1G08040, LIG1, AT1G08170, VPS41, AT1G08230, AT1G08315, CPNIFS, ENODL18, ACHT4, THA1, CSD1, AT1G09176, SARA1A,
GolS3, AT1G09500, iPGAM1, XBCP3, PUP16, AT1G09870, HEMA2, AT1G04753, AT1G09980, BCAT-2, AT1G10150, AT1G10350, AT1G04803, AT1G10530, PUB18, AT1G10640, PRS3, AT1G10740, AT1G10745, LOV1, AT1G11170, AT1G11175, SCAMP2, BFN1, AT1G11200,
AT1G11210, AT1G11230, AT1G11330, AT1G11380, CYP77B1, AT1G11785, ADT1, AT1G04913, AT1G11880, SEC22, AT1G11960, AT1G11970, AT1G12120, AT1G12130, AT1G12300, AT1G12320, AT1G12411, EXPA7, DDF1, MIR8166, RTFL17, AT1G05003, AT1G13825, AT1G13830, QUL1,
AT1G14010, AT1G14020, AT1G05053, AT1G14170, AT1G14240, AT1G05067, AT1G05073, MIOX1, AT1G14600, GAI, AT1G15165, AT1G15170, AT1G15175, AT1G15180, AT1G15320, AT1G15330, AT1G15420, AT1G15430, BOR4, IAA5, AT1G15590, AT1G15800, AT1G15810, AT1G05213, ADAP,
WAKL4, AT1G16290, GAPCP-2, AT1G05247, AT1G16630, AT1G05257, UP6, AT1G16740, VHP2;2, AT1G16790, AT1G16850, AT1G16860, CYP72C1, AT1G17310, AT1G17330, LOX3, AT1G17830, GER2, BEE1, AT1G18550, AT1G18560, IBS1, ICS2, AT1G05497, AT1G19310,
AT1G19460, PUP14, AT1G19970, AT1G19980, AT1G20170, AT1G20180, AT1G20310, COR47, CYCB2;3, HMGB3, AT1G20816, AT1G20870, AT1G20875, AT1G20970, AT1G21080, IGMT1, AT1G21350, AT1G05663, AT1G05667, U6atac2, AT1G21395, AT1G21400, AT1G21510, AT1G21660, AT1G21680,
PDIL1-1, AT1G21770, AT1G21780, AT1G21920, AT1G22160, AT1G22290, MBD8, AT1G22320, UGT85A2, AT1G05747, AT1G05757, AT1G22510, FRO3, AT1G23070, AT1G23110, AT1G23120, PGM3, AT1G23200, AT1G23330, AT1G23340, CSLA03, PERK12, SRO2, ALDH2B7, AT1G05843,
AT1G05847, AT1G23995, AT1G24130, LGT9, AT1G05863, AT1G24475, AT1G24530, AT1G24580, AT1G24600, MYB116, AT1G25390, AT1G25400, AT1G25570, PERK10, AT1G26690, AT1G26761, AT1G26790, AT1G26795, AT1G26850, AT1G27050, AT1G27100, AT1G27150, AT1G06083, AT1G27300, AT1G27461,
IRX9-L, STZ, SAT32, GH3.17, AT1G28240, AT1G28280, ERF11, AT1G28390, GRX480, SYP61, AT1G28530, AT1G28540, AT1G29070, AT1G29195, COR413IM1, CAB1, AT1G06307, TCP24, AT1G30290, AT1G30300, AT1G30660, AT1G30720, AT1G30860, AT1G06403, AT1G31255,
AT1G31258, NFD4, SGR2, AT1G31750, PUT2, AT1G32127, AT1G32410, FdC2, AtLEA4-1, GBSS1, AT1G33600, AT1G06677, GXMT1, AT1G34420, APRL4, AT1G34844, AT1G06867, U1.14p, ANNAT1, AT1G06947, AT1G06953, AT1G36070, AT1G36622, AT1G36730, AT1G42440,
RAP2.6, AT1G43580, AT1G07177, AT1G43610, FBP, AT1G43690, AT1G07197, ALDH3H1, ILL6, AT1G44830, TRX5, AT1G07383, AT1G47530, AT1G47610, C/VIF1, AT1G47970, AT1G48100, AT1G07477, DHNAT1, AGO1, HON5, GH9C1, AT1G49330, AT1G49450, AT1G49870,
AT1G50020, AT1G50575, AT1G50580, AT1G50930, GA2OX7, FBH3, AT1G51210, AT1G51430, Y14, DOF1, IAR3, AT1G07787, AT1G52342, AT1G52540, AT1G52565, AT1G52590, AT1G52600, AT1G52615, AT1G52618, AT1G52680, LEA7, IAA6, ERF8, AT1G53180, TLP7,
AT1G53460, MSL4, MPK18, AT1G53560, MSRB1, RPT1A, AT1G54095, ALDH7B4, AT1G54110, RSH3, NF-YA5, AT1G07947, BRX-LIKE3, AT1G54200, TLP18.3, FRUCT5, AT1G55140, RH20, PLDEPSILON, PRA7, ZKT, PSAG, AT1G55673, AT1G55675, AT1G55820,
AT1G56000, AT1G56040, AT1G56045, AT1G56150, EMB1303, SAR1B, CRT1a, AT1G57540, AT1G57600, ZF14, AT1G58602, AT1G08257, CW9, AT1G59910, AT1G60200, AT1G61065, FBS1, AT1G61370, LHCA3, AT1G61795, AT1G08437, BGLU46, APR2, AT1G62310, AT1G62420,
SCO1, AT1G62780, AT1G62790, AT1G62870, AT1G63240, CLE14, AT1G63720, AT1G08623, AT1G63860, RBOH F, MAKR2, VHA-E3, AT1G64210, AT1G08663, AT1G64255, RHD1, CYP89A5, GTG1, AT1G65000, ECI1, AT1G65690, AT1G65830, TPX1, AT1G08817, PXMT1,
AT1G66760, AT1G66890, ABA4, AT1G67300, AT1G67510, AT1G67855, AT1G67856, AT1G67880, AT1G67900, AT1G68140, AT1G08973, AT1G68300, AE7, IPT1, AT1G68500, KCS6, AT1G68620, AT1G09007, AT1G68730, IDA, RTFL15, AT1G69085, AT1G09047, WRKY57, CM3

Transcription factor: ABF1 (abscisic acid responsive element-binding factor 1)
